Compounds and their targets, DGIdb
Organism: Homo sapiens
Each line gives the genes, then the name.

CLEC4C (antibody, inhibitor; ChEMBL, GuideToPharmacology) -> LITIFILIMAB
CLEC4E (agonist; GuideToPharmacology) -> GLCC14C18
CLK1 (inhibitor; GuideToPharmacology); CLK4 (inhibitor; GuideToPharmacology); CLK2 (inhibitor; GuideToPharmacology) -> MW05
CLK2 (inhibitor; GuideToPharmacology); CLK4 (inhibitor; GuideToPharmacology); CLK1 (inhibitor; GuideToPharmacology) -> MW01
CLK2 (inhibitor; GuideToPharmacology); DYRK1A (inhibitor; GuideToPharmacology) -> LORECIVIVINT
CLU (antibody; GuideToPharmacology) -> SOTEVTAMAB
CLU (antisense oligonucleotide; TALC) -> CUSTIRSEN
CMA1 (TTD) -> ASB17061
CMA1 (TTD) -> BAY 11-42524
CMA1 (TTD); PDE4A (TTD) -> SUN13834
CMA1 (inhibitor; ChEMBL) -> FULACIMSTAT
CMA1 (inhibitor; GuideToPharmacology) -> NK3201
CMA1 (inhibitor; GuideToPharmacology) -> COMPOUND 7F [PMID: 29191554]
CMA1 (inhibitor; GuideToPharmacology) -> TY-51469
CMA1 (inhibitor; GuideToPharmacology, TTD); CTSG (TTD) -> JNJ-10311795
CMKLR1 (TdgClinicalTrial) -> CCX832
CMKLR1 (agonist; GuideToPharmacology) -> TETHERED CHEMERIN 9
CMKLR1 (agonist; GuideToPharmacology) -> [3H]RESOLVIN E1
CMKLR1 (agonist; GuideToPharmacology) -> RESOLVIN E1
CMKLR1 (inhibitor; GuideToPharmacology) -> COMPOUND 14F [PMID: 35063894]
CMKLR1 (inhibitor; GuideToPharmacology) -> S-26D [PMID: 37883692]
CMKLR1 (inhibitor; GuideToPharmacology) -> α-NETA
CMKLR1 (inhibitor; GuideToPharmacology) -> LC52-0332
CMKLR2 (agonist; GuideToPharmacology) -> OSTN (81-102)
CMKLR2 (agonist; GuideToPharmacology); CMKLR1 (agonist; GuideToPharmacology) -> CHEMERIN C-TERMINAL PEPTIDE
CMKLR2 (agonist; GuideToPharmacology); CMKLR1 (agonist; GuideToPharmacology) -> CHEMERIN
CNGA1 (blocker; GuideToPharmacology); CNGA3 (blocker; GuideToPharmacology) -> L-(CIS)-DILTIAZEM
CNGA3 (activator; GuideToPharmacology); DRD1 (DTC); EHMT2 (DTC) -> CYCLIC ADENOSINE MONOPHOSPHATE
CNR1 (DTC) -> AMAUROMINE
CNR1 (DTC) -> HEMOPRESSIN
CNR1 (DTC) -> BPR-890
CNR1 (DTC); GPR55 (agonist; GuideToPharmacology) -> 2-ARACHIDONYL GLYCERYL ETHER
CNR1 (DTC); OPRM1 (DTC); CACNA1B (blocker; ChEMBL) -> NP118809
CNR1 (TTD) -> 1,2,3-triazole derivative 2
CNR1 (TTD) -> Amide derivative 1
CNR1 (TTD) -> Aminoazetidine derivative 3
CNR1 (TTD) -> Aminoazetidine derivative 4
CNR1 (TTD) -> Azetidine derivative 1
CNR1 (TTD) -> Imidazole derivative 1
CNR1 (TTD) -> Imidazole derivative 3
